TEAD1 (TEA domain transcription factor 1)
Homo sapiens, ChEA3 tissue library, pancreas

Content: genes co-expressed with the factor in samples of this tissue

Co-expressed genes (300):
CAPRIN1, AP3M1, RALGAPB, YTHDF3, ATP2A2, AP1G1, AFF4, CNOT1, MED14, MRTFB, NF1, HUWE1, UBFD1, SCRN1, LMBR1, IQGAP1, SEPTIN2, BRPF3, DIP2B, FAM168A, TMEM131, FAM120B, ANKFY1, GPR107, YWHAG,
PDS5A, SNX19, ARCN1, UBE4B, PCNX1, TARDBP, OCRL, PRPF8, USP9X, IGF2R, ATRN, NOMO1, CREB3L2, PDCD6IP, WDFY3, TPP1, PTPN11, RGP1, UBP1, STARD13, PEG10, ZDHHC23, KPNA1, ARFGEF1, C5orf24,
ARHGAP35, BTRC, ATP13A3, WASHC5, PUM1, POLR3B, AGFG1, ADAR, TUB, QSER1, ZNF318, AKAP11, GSK3B, NDST2, CLASP1, GTF2I, HIF1AN, STT3A, LAMC1, GANAB, UBAP2L, MFAP3, CERS6, NUP153, SLC41A1,
MANEA, SACS, PTPN21, MTRR, TNKS2, SEC24A, PUM2, DDI2, LARP1, SYNJ2, SIK2, CLTC, RIMOC1, NR2C2, PTP4A1, UBE4A, BMPR2, IGF1R, FAM91A1, EPG5, PTBP3, TSLIG3A, KIF1B, GPR75, NOMO2,
DAG1, OSBP, UBR5, COPB2, MACF1, CBX5, PIP5K1A, PIGCP1, MED13, SLC30A6, ZNF260, SMG7, NEO1, SEC24B, ATP2C1, AREL1, CSNK1G1, MARCHF4, ZKSCAN2, PAFAH1B1, TRAPPC11, SYNJ1, DCAF1, NUFIP2, SEC24C,
USP34, CDH10, PIK3R4, CAMSAP2, MED1, ASCC3, SIK3, BLTP2, TRIM32, MTOR, RAB23, DYNC1H1, MBTPS1, KIAA0753, OTUD4, PHF8, EFCAB14, G3BP2, NFYA, FKTN, PIK3C2A, FNBP1L, RAB3GAP2, CBX1, TRIO,
VIRMA, PAPOLA, SOS1, CLOCK, PANK3, ATP9A, TP53BP1, TRIM44, AFF1, TNKS, SNRNP200, NDST1, KIAA1549, MGAT5, PREPL, ZKSCAN8, MED23, STXBP1, USP24, FZD6, TGOLN2, HDLBP, ENAM, ALS2, MYO1B,
STT3B, TMEM255A, ERAP1, SLC25A44, LARP4, TCF12, VKORC1L1, ARSB, PCYOX1, SMC1A, RNF111, PHKA1, REEP3, BACE1, CS, CCDC6, DENND11, MSL2, RAD21, TRAM2, B4GALT6, NOTCH2, SLC39A6, COG5, KCTD3,
PPP2R1B, POGK, DHX15, NMNAT2, DDX3X, CHD8, GTF3C4, CRKL, MAPK1, LIG4, NSF, SPIN1, ATP11B, PTK2, DNAJC13, SGPL1, CMTM4, PRR14L, RBFOX2, TSLIG3B, INTS7, RP11-835E18.4, SEPTIN3, USO1, TOM1L1,
MYH10, ZXDB, COPA, KIFBP, NCKAP1, ZNF146, ASXL2, PCDHGB7, RP11-815J4.6, CSNK2A1, HNRNPUL2-BSCL2, SAP130, MMP16, PCDHA8, POLR2A, XRCC5, IPO9, EXD2, AGAP1, KDM3B, ABLIM1, SMARCA1, COPG2, ZFR, NCOA6,
ZFYVE16, SERINC3, EXOC2, RAB3B, ENTPD7, UBTD2, UBR4, HTT, PDE3B, MED13L, KIAA1549L, DROSHA, SPATA31H1, UBE2K, ELP1, VN1R83P, NAV1, AADAT, GLG1, DENND5A, PLBD2, ATP10D, KIAA1671, SEC31A, SMIM13,
SMARCAD1, MAMDC2, EFR3A, EXT1, HEATR6, EHHADH, WWC2, CTNNA1, SMCR8, NCAM1, RANBP2, CPSF7, MBNL2, ZMYM4, PPP4R4, MTMR7, NCBP1, CLIP4, TASOR2, ST8SIA3, CERS2, CSRNP2, AMMECR1L, LATS1, SACM1L
